GABAergic neuron, Lateral ganglionic eminence
Homo sapiens, CellMarker 2.0

Cell Ontology: CL:0000617
Papers: The coding and long noncoding single-cell atlas of the developing human fetal striatum. Science (New York, N.Y.) 2021 (PMID 33958447)
Tissue: Lateral ganglionic eminence
Condition: normal

Marker genes (1):
- GAD2 (glutamate decarboxylase 2): experiment (PMID 33958447)
